Organism: Danio rerio
Source: Alliance of Genome Resources curated wild-type expression
Aspect: zebrafish anatomy

Genes expressed here (4):
- auts2a (activator of transcription and developmental regulator AUTS2 a): (Juvenile:Days 30-44, RNA in situ) PMID:28626003
- ca8 (carbonic anhydrase 8 (inactive)): (Adult, RNA in situ) PMID:30862666
- fbrsl1 (fibrosin like 1): (Juvenile:Days 30-44, RNA in situ) PMID:28626003
- ppp1r1b (protein phosphatase 1, regulatory (inhibitor) subunit 1B): (Adult, immunohistochemistry) PMID:27540357

Further genes annotated to more specific terms (63):
- pfkfb3 (6-phosphofructo-2-kinase/fructose-2,6-biphosphatase 3)
- ebf3a (EBF transcription factor 3a)
- ptf1a (pancreas associated transcription factor 1a)
- septin5a (septin 5a)
- grm1a (glutamate metabotropic receptor 1a)
- plxdc1 (plexin domain containing 1)
- dyrk1ab (dual-specificity tyrosine-(Y)-phosphorylation regulated kinase 1A, b)
- camkvl (CaM kinase-like vesicle-associated, like)
- gad2 (glutamate decarboxylase 2)
- st8sia2 (ST8 alpha-N-acetyl-neuraminide alpha-2,8-sialyltransferase 2)
- skor2 (SKI family transcriptional corepressor 2)
- fxr1 (FMR1 autosomal homolog 1)
- sema7a (semaphorin 7A (JohnMiltonHagen blood group))
- kcnc3a (potassium voltage-gated channel subfamily C member 3a)
- aldoca (aldolase, fructose-bisphosphate C, a)
- mpped1 (metallophosphoesterase domain containing 1)
- dyrk1aa (dual-specificity tyrosine-(Y)-phosphorylation regulated kinase 1A, a)
- inaa (internexin neuronal intermediate filament protein, alpha a)
- phactr4b (phosphatase and actin regulator 4b)
- ncam1a (neural cell adhesion molecule 1a)
- si:dkey-35i13.1 (si:dkey-35i13.1)
- casq2 (calsequestrin 2)
- gdnfa (glial cell derived neurotrophic factor a)
- trim66 (tripartite motif containing 66)
- ssx2ipb (synovial sarcoma, X breakpoint 2 interacting protein b)
- pink1 (PTEN induced kinase 1)
- rorb (RAR-related orphan receptor B)
- skor1b (SKI family transcriptional corepressor 1b)
- pvalb7 (parvalbumin 7)
- dgkh (diacylglycerol kinase, eta)
- roraa (RAR-related orphan receptor A, paralog a)
- st6galnac5b (ST6 (alpha-N-acetyl-neuraminyl-2,3-beta-galactosyl-1,3)-N-acetylgalactosaminide alpha-2,6-sialyltransferase 5b)
- foxp1b (forkhead box P1b)
- foxp4 (forkhead box P4)
- st8sia4 (ST8 alpha-N-acetyl-neuraminide alpha-2,8-sialyltransferase 4)
- fmr1 (fragile X messenger ribonucleoprotein 1)
- septin3 (septin 3)
- lmo1 (LIM domain only 1)
- adra2a (adrenoceptor alpha 2A)
- inab (internexin neuronal intermediate filament protein, alpha b)
- pvalb6 (parvalbumin 6)
- rgs3a (regulator of G protein signaling 3a)
- itpr1b (inositol 1,4,5-trisphosphate receptor, type 1b)
- znf385c (zinc finger protein 385C)
- scn8aa (sodium channel, voltage gated, type VIII, alpha subunit a)
- atp2a3 (ATPase sarcoplasmic/endoplasmic reticulum Ca2+ transporting 3)
- camk2d1 (calcium/calmodulin dependent protein kinase II delta 1)
- septin5b (septin 5b)
- mb (myoglobin)
- nhsl1a (NHS-like 1a)
- mpz (myelin protein zero)
- dazap1 (DAZ associated protein 1)
- gad1b (glutamate decarboxylase 1b)
- pbxip1b (pre-B-cell leukemia homeobox interacting protein 1b)
- septin8a (septin 8a)
- grid2ipa (Grid2 interacting protein a)
- grid2 (glutamate ionotropic receptor delta type subunit 2)
- lingo4b (leucine rich repeat and Ig domain containing 4b)
- septin8b (septin 8b)
- kcnj3a (potassium inwardly rectifying channel subfamily J member 3a)
- sncgb (synuclein, gamma b (breast cancer-specific protein 1))
- dnajb6b (DnaJ heat shock protein family (Hsp40) member B6b)
- gnaq (G protein subunit alpha q)

Structure: Purkinje cell layer valvula cerebelli
Portion of tissue that is part of the valvula cerebelli and contains Purkinje cells.
Identifier: ZFA:0001709
Parent terms: is a anatomical entity; is a portion of tissue; part of valvula cerebelli
Child terms with annotated genes: Purkinje cell (65)
